gonadal disease
Drosophila melanogaster, Alliance of Genome Resources disease annotations

An endocrine system disease that is located in the gonads.

Identifier: DOID:2277
Synonyms: gonadal disorder; gonadal disorders
Parent terms: is a endocrine system disease
Child terms with annotated genes: ovarian disease (305); disorder of sexual development (90); hypogonadism (68); testicular disease (95); Precocious Puberty (6)
Further genes annotated only to more specific terms: 440
Evidence codes: IEA electronic annotation

Associated genes (2):
- rk (rickets): implicated via orthology, IEA based on LGR4 (Hsa)
- Lgr1 (Leucine-rich repeat-containing G protein-coupled receptor 1): implicated via orthology, IEA based on LHCGR (Hsa)
